Organism: Homo sapiens
Source: ChEA3 tissue library, circulatory
Content: genes co-expressed with the factor in samples of this tissue

Co-expressed genes (300):
PPP3CB YAP1 DENND2B ZHX3 LMO7 CUX1 BMPR1A OSMR ALDH1L2 COL1A2 FAM8A1 IRS1 TEAD3 SPEG COL6A3 ADAMTS2 GLIS3 AMMECR1 MBOAT2 PKD2 PRRX1 DPY19L3 CALD1 SH3PXD2A BAG2
TMEM131 FBN1 CCDC8 PRKG1 TSHZ3 LGALS3BP NEK7 HEG1 FRS2 ARHGAP42 COL1A1 ARHGEF40 LAMA2 EHBP1 SLC4A4 DDR2 FAM168A FSTL1 FKTN IL17RD CYBRD1 MAP9 GATA6 NFIX MRAS
SPRED2 CLMP GRAMD2B VWA8 COL3A1 DIPK1A GSE1 GPR135 EPS8 SNAI2 NT5C2 THBS2 CCDC80 CDK14 CLDN12 BEND6 PALLD HSPA12A SEMA3C MAML2 GATA4 UST LGR4 ZNF558 RHBDD1
CREB3L1 TNS1 PRKAB2 CAP2 LRP1 PDGFRA SOCS5 COL6A2 SLAIN2 VCAN BACE1 TRAK2 COL6A1 SGPP1 EDNRA FERMT2 RECK ENAH B4GALT4 CLIP4 SNX30 IL1R1 EMILIN1 RP11-48O20.5 PTPRQ
VLDLR RASAL2 ALPK2 GLI2 ZCCHC24 SMIM14 AP4E1 FBLN5 ROR1 HEPH ASPH PLAGL1 DACT1 PPIEL NR3C1 C1orf198 ADAMTS1 YTHDF3 TTPAL PCDHGA7 EBF3 MDFIC LMO4 VASN C1R
MXRA8 ADD3 TLN2 C3 PREPL DTWD1 TPM1 ZNF334 STXBP6 VGLL3 BMI1 RAB23 COL4A4 LANCL1 UMAD1 SLC41A1 UTP14C C1S ZFHX4 ANKRD13A RAB31 MAP4K3 MAP3K7 APPL2 LHFPL6
PROS1 NDFIP2 EGFR GFPT1 PRR16 COL16A1 ATP13A3 LPAR1 ITGBL1 PKDCC ADAMTSL4 CTBS KANK2 PCYOX1 LOX TUBE1 PTGIS HIF1AN MFAP5 GPC6 NEXN SLCO3A1 HDHD2 PCOLCE PRKCA
EDIL3 TRIQK LAMC1 C1QTNF1 FRMPD4 CYTH3 CAMK2D NF1 BICC1 HEATR5A TIMP3 PCDHGC3 MSRB3 AKT2 EPG5 BIVM TGFBI RMDN1 ARNT STS SEMA5A PTPN21 PID1 MEIS3 ZKSCAN7
MAP1A CDH2 RAD23B C6orf89 DYNLL2 SERTAD2 PEAK1 MBTPS2 SIPA1L1 RUNX1 IGIP SNX33 MICU3 FZD7 NID2 HLCS ITGA11 SLC2A10 NOTCH2 HIVEP2 ZNF275 TCTN1 PCDHGB5 EPB41L2 COL5A2
LNPK ARHGEF25 ARNT2 RHOQ MACROH2A2 FAT1 SAMTOR LRP12 MR1 CMKLR2 SLC6A9 ARHGAP35 AP3S2 SOWAHC AEBP1 GXYLT2 FAM20B ZFP28 SERPING1 PDE5A HDDC2 UGP2 L3HYPDH FNDC5 RP11-266L9.6
ALDH3B1 ADAMTSL5 SLC16A2 PRCD LARP6 SERPINE2 NPTN SH2D4A NHS VDR TMEM167B UGGT2 DACT3 B3GNT9 PCDHGA2 IFT80 UNC5B PRKD1 ADCY7 KCNJ8 MYO1B HAND2 PLEKHA2 VPS37A TPBG
NUDT12 NT5C1B LOXL1 GOPC RBPMS SIK3 SSC5D PCSK7 AGL PBX1 SETD7 CNST EVC DCAF6 SMIM10L2B PTPN13 CSDC2 PSD3 SLC2A13 NIPAL2 RHOBTB3 DYRK2 CDC14B SSH1 TSEN15

Transcription factor: TEAD1 (TEA domain transcription factor 1)
